Disease: Brugada syndrome 7
Species: Homo sapiens
Database: Rat Genome Database disease ontology annotations
Description: A Brugada syndrome that has material basis in heterozygous mutation in the SCN3B gene on chromosome 11q24.
Identifier: DOID:0110224
Synonyms: BRGDA7; SCN3B-RELATED CONDITION
Parent terms: is a Brugada syndrome; is a familial atrial fibrillation; is a autosomal dominant disease
Evidence codes: EXP inferred from experiment; IAGP association of genotype and phenotype; ISS sequence or structural similarity

Genes annotated directly (1):
- SCN3B (sodium voltage-gated channel beta subunit 3): EXP from CTD; IAGP from ClinVar; IAGP from OMIM; 11 more
